Organism: Mus musculus
Source: Mouse Genome Informatics, Mammalian Phenotype annotations of single-gene genotypes

Genes whose perturbation gives this phenotype (4):
- Mocos (molybdenum cofactor sulfurase): Mocos<em2(IMPC)Ics>/Mocos<em2(IMPC)Ics> PMID:35372998
- Mocs1 (molybdenum cofactor synthesis 1): Mocs1<tm1Jre>/Mocs1<tm1Jre> PMID:12471057
- Xdh (xanthine dehydrogenase): Xdh<tm1Fink>/Xdh<tm1Fink> PMID:19667249
- Mocs2 (molybdenum cofactor synthesis 2): Mocs2<tm1(KOMP)Vlcg>/Mocs2<tm1(KOMP)Vlcg> PMID:27138983

Phenotype: increased urine xanthine level
excretion of excessive amounts of xanthine in the urine; xanthine (2,6-dihydroxypurine) is a purine formed in the metabolic breakdown of guanine, but is not present in nucleic acids
Identifier: MP:0031479
Synonyms: hyperxanthinuria; increased urinary xanthine level; xanthinuria
Parent terms: is a abnormal urine xanthine level
